Phenotype: decreased pH of growth medium
Species: Schizosaccharomyces pombe
Database: PomBase single-locus phenotype annotations
Description: A phenotype in which cells cause the pH of their growth medium to decrease by a greater amount than normal.
Identifier: FYPO:0001156
Synonyms: decreased pH level of growth medium; increased growth medium acidification; reduced pH of growth medium
Parent terms: is a altered effect on growth medium

Genes whose perturbation gives this phenotype (2):
- nhe1 (plasma membrane/prospore membrane sodium ion/proton antiporter Nhe1/Sod2): nhe1delta (deletion, Substance quantification) PMID:14674689
- ste20 (target of rapamycin complex 2 subunit ste20): ste20-3 (unknown, Not assayed or wild type, cell growth assay) PMID:10467002; ste20delta (deletion, cell growth assay) PMID:10467002
